microRNA set: SRPK2
Species: Homo sapiens
Database: miEAA, miRTarBase mature

microRNAs (12):
- hsa-miR-511-5p
- hsa-miR-7977
- hsa-miR-3606-3p
- hsa-miR-513a-3p
- hsa-miR-181a-5p
- hsa-miR-6849-3p
- hsa-miR-6740-3p
- hsa-miR-4282
- hsa-miR-21-5p
- hsa-miR-548c-3p
- hsa-miR-513c-3p
- hsa-miR-155-5p
